Organism: Homo sapiens
Source: miEAA, miRBase Cluster precursor

microRNAs (2):
hsa-mir-30c-1 hsa-mir-30e

microRNA set: chr1 40754355 40757372
